Organism: Homo sapiens
Source: DisGeNET, all sources
Class: Disease or Syndrome

Score 0.3 or more (26):
INSR, CD40, CD68, COL3A1, TSC22D3, FANCA, FANCC, FBN1, FCGR3B, GCG, GLUD1, GPX1, HMOX1, INS, IRS1, ITGAM, LEP, LEPR, MC4R, MRC1, NOS3, PTPN1, CCL2, TNF, CD163,
NEIL1

Score below 0.1, mostly text-mined (4):
CDK4, CSF1R, FABP4, SHBG

Disease: Compensatory Hyperinsulinemia
UMLS: C1257965
